GO term: positive regulation of NAD(P)H oxidase activity
Species: Gallus gallus
Database: Gene Ontology annotations
Description: Any process that activates or increases the activity of the enzyme NAD(P)H oxidase.
Identifier: GO:0033864
Synonyms: up regulation of NAD(P)H oxidase activity; up-regulation of NAD(P)H oxidase activity; upregulation of NAD(P)H oxidase activity
Parent terms: is a positive regulation of oxidoreductase activity
Aspect: biological process
Evidence codes: ISS sequence or structural similarity

Genes annotated directly (1):
- PARK7 (Parkinsonism associated deglycase): involved in, ISS
